CGB5 (Homo sapiens): relations recorded in MSigDB transcription factor motif sets

CGB5 has its expression controlled by EGR1; EGR2; EGR3; PAX4.